# histone H3 acetyltransferase activity

Organism: Saccharomyces cerevisiae S288C
Source: Gene Ontology annotations
Aspect: molecular function
Evidence codes: IBA biological aspect of ancestor; IDA direct assay; IEA electronic annotation; IGI genetic interaction; IMP mutant phenotype

Catalysis of the reaction: acetyl-CoA + histone H3 = CoA + acetyl-histone H3.

Genes annotated directly (2):
- GCN5 (histone acetyltransferase GCN5): enables, IDA PMID:18458063; IGI with ASF1 PMID:18458063; IGI with RTT109 PMID:18458063; IGI with VPS75 PMID:18458063; 2 more
- RTT109 (H3 histone acetyltransferase RTT109): enables, IMP PMID:17046836; IDA PMID:17272722; IMP PMID:17272722; IDA PMID:17272723; 4 more

Complexes and other annotated entities (2):
- Hpa2 acetyltransferase: enables, IDA PMID:23775086
- RTT109 (H3 histone acetyltransferase RTT109): enables, IMP PMID:17046836; IDA PMID:17272722; IMP PMID:17272722; IDA PMID:17272723; 4 more

Identifier: GO:0010484
Synonyms: H3 histone acetylase activity; H3 histone acetyltransferase activity
Parent terms: is a histone acetyltransferase activity
Child terms with annotated genes: histone H3K56 acetyltransferase activity (1); histone H3K14 acetyltransferase activity (1); histone H3K9 acetyltransferase activity (1); histone H3K23 acetyltransferase activity (1); histone H3K27 acetyltransferase activity (1)
